# pyruvate secondary active transmembrane transporter activity (GO:0005477)

Organism: Homo sapiens
Source: miEAA, GO Annotations indirect mature

microRNAs (12):
hsa-miR-20a-3p hsa-miR-506-5p hsa-miR-496 hsa-miR-329-5p hsa-miR-4464 hsa-miR-215-5p hsa-miR-892c-5p hsa-miR-4748 hsa-miR-4423-3p hsa-miR-4729 hsa-miR-192-5p hsa-miR-759
